Phenotype: loss  of viability in stationary phase upon phosphate starvation
Species: Schizosaccharomyces pombe
Database: PomBase single-locus phenotype annotations
Description: A cell population phenotype in which a smaller than normal proportion of cells in the population remains viable after entering stationary phase, when cells the population are subject to phosphate starvation.
Identifier: FYPO:0008123
Synonyms: decreased chronological lifespan of phosphate-starved cells
Parent terms: is a loss of viability in stationary phase

Genes whose perturbation gives this phenotype (1):
- maf1 (RNA polymerase III-inhibiting protein Maf1): maf1delta (deletion, Particle size and count assay) PMID:36794724
